Organism: Canis lupus familiaris
Source: Gene Ontology annotations
Aspect: biological process
Evidence codes: IEA electronic annotation

Genes annotated directly (2):
- SLC35D1 (solute carrier family 35 member D1): involved in, IEA
- SLC35D2 (solute carrier family 35 member D2): involved in, IEA

GO term: UDP-glucuronate transmembrane transport
The directed movement of UDP-glucuronic acid into, out of or within a cell, or between cells, by means of some agent such as a transporter or pore. UDP-glucuronic acid is a substance composed of glucuronic acid in glycosidic linkage with uridine diphosphate.
Identifier: GO:0015787
Synonyms: UDP-glucuronic acid transmembrane transport
Parent terms: is a pyrimidine nucleotide-sugar transmembrane transport; is a carboxylic acid transmembrane transport
